# B cell differentiation

Organism: Canis lupus familiaris
Source: Gene Ontology annotations
Aspect: biological process
Evidence codes: IBA biological aspect of ancestor; IEA electronic annotation; ISS sequence or structural similarity

The process in which a precursor cell type acquires the specialized features of a B cell. A B cell is a lymphocyte of B lineage with the phenotype CD19-positive and capable of B cell mediated immunity.

Genes annotated directly (1):
- SLC39A7 (solute carrier family 39 member 7): involved in, IEA; ISS

Genes annotated directly: involved in, IBA; IEA (4):
CD79A, CD79B, TPD52, KIT

Genes annotated directly: involved in, IEA (13):
- ADGRG3 (adhesion G protein-coupled receptor G3)
- CEBPG (CCAAT enhancer binding protein gamma)
- FLT3 (fms related receptor tyrosine kinase 3)
- FLT3LG (fms related receptor tyrosine kinase 3 ligand)
- FNIP1 (folliculin interacting protein 1)
- GPS2 (G protein pathway suppressor 2)
- IKZF3 (IKAROS family zinc finger 3)
- PLCG2 (phospholipase C gamma 2)
- RAG1 (recombination activating 1)
- SMC2 (structural maintenance of chromosomes 2)
- TOP2B (DNA topoisomerase II beta)
- YY1 (YY1 transcription factor)
- ZBTB7A (zinc finger and BTB domain containing 7A)

Further genes annotated to more specific terms (17):
ATM, ATP11C, C17orf99, DOCK10, DOCK11, GPR183, IL21, IRF2BP2, LFNG, LRRC8A, NFKBIZ, NOTCH2, PTK2B, RAG2, SPI1, ST3GAL1, TRAF3IP2

Identifier: GO:0030183
Synonyms: B lymphocyte differentiation; B-cell differentiation; B-lymphocyte differentiation
Parent terms: is a lymphocyte differentiation; is a B cell activation
Child terms with annotated genes: immature B cell differentiation (9); mature B cell differentiation (11); B cell selection (1)
